Organism: Homo sapiens
Source: Enrichr library Rare Diseases GeneRIF ARCHS4 Predictions
Set type: genes associated with a disease
Resource: https://www.ncbi.nlm.nih.gov/gene/about-generif

Genes (200):
ABCC1, ACTN1, ACTN4, ADAM9, AKT1, ANKRD52, ANO6, ANXA11, APH1A, APLP2, APP, ARAP1, ARHGAP31, ARHGEF11, ARHGEF2, ATP13A3, ATP2B4, ATRN, ATXN7L3, B4GALT5, BCL9L, BMP1, CAPN1, CAPN2, CAPNS1,
CAST, CAVIN1, CD151, CDC42BPB, CDC42EP1, CDC50A, CHMP4B, CHPF2, CKAP4, CLIC4, CNOT12, CRIM1, CSRP1, CTNNA1, CTNND1, CTSA, CYFIP1, DENND5A, DNAJC5, ECE1, EHBP1L1, EHD2, EHD4, ELF4, ENG,
EPAS1, ERF, ERGIC1, EXT1, FAM120A, FLII, FLNA, FLNB, FN1, FNDC3B, FOSL2, FURIN, GAA, GANAB, GNAI2, GNG12, GNS, GPR107, GRINA, GRN, H6PD, HDLBP, HEG1, HTRA1, IGF2R,
IL13RA1, INF2, INPPL1, ISY1-RAB43, ITGAV, ITGB1, ITGB5, KHNYN, KIF13A, KIF1C, LAMB1, LAMB2, LAMC1, LAMP1, LASP1, LMNA, LRP1, LRP10, LTBP2, MAPKAPK2, MGAT1, MGAT4B, MICAL2, MINK1, MMP14,
MOGS, MPRIP, MRC2, MSN, MVP, MYH9, MYO1C, MYO9B, MYOF, NACC2, NDST1, NFE2L1, NIBAN2, NID1, NOMO1, NOMO2, NOP9, NOTCH2, NUCB1, OGFR, OSMR, P4HB, PACSIN2, PALM2AKAP2, PARVA,
PDCD1LG2, PHC2, PICALM, PIP5K1C, PLEKHM2, PLOD1, PLXNB2, PLXND1, PNPLA6, PPARD, PRKACA, PVR, PXDC1, PXN, RAB11FIP5, RAB35, RAB5C, RHOC, RPS6KA4, RRAS, RRBP1, S100A11, SBNO2, SDF4, SEC61A1,
SELENON, SEPTIN9, SH3BP5L, SH3PXD2A, SHC1, SIRPA, SKI, SLC12A4, SLC16A3, SLC39A7, SLC4A2, SLC9A1, SNX33, SNX9, SPSB1, SPTBN1, SQSTM1, SUPT6H, SURF4, SZRD1, TAOK2, TBC1D2B, TFE3, TGFBR2, TGOLN2,
TIMP2, TJP2, TLN1, TM9SF4, TMBIM1, TMEM127, TMEM184B, TMEM63B, TNFRSF1A, TNIP1, TNS3, TPCN1, TPD52L2, TPM4, TRAM2, TRIM25, TRIM8, UBE2Z, UPF1, VASP, WDR1, ZC3H7B, ZDHHC5, ZSWIM8, ZYX

Set: Focal or multifocal malformations in neuronal migration
